Autosomal dominant Charcot-Marie-Tooth disease type 2D
Homo sapiens, Orphanet rare diseases and associated genes

A form of axonal Charcot-Marie-Tooth disease, a peripheral sensorimotor neuropathy, characterized by distal weakness primarily and predominantly occurring in the upper limbs and tendon reflexes absent or reduced in the arms and decreased in the legs. Progression is slow.

Identifier: ORPHA:99938
Parent terms: is a Autosomal dominant Charcot-Marie-Tooth disease type 2

Associated genes (1):
- GARS1 (glycyl-tRNA synthetase 1): disease-causing germline mutation(s), PMID:20301462
